syndromic microphthalmia 12
Xenopus tropicalis, Alliance of Genome Resources disease annotations

A syndromic microphthalmia characterized by bilateral microphthalmia, pulmonary hypoplasia, and diaphragmatic hernia that has material basis in compound heterozygous or heterozygous mutation in the RARB gene on chromosome 3p24.2.

Identifier: DOID:0111800
Synonyms: MCOPS12; microphthalmia with or without pulmonary hypoplasia, diaphragmatic hernia, and/or cardiac defects
Parent terms: is a autosomal genetic disease; is a syndromic microphthalmia
Evidence codes: IEA electronic annotation

Associated genes (1):
- rarb (retinoic acid receptor beta): implicated via orthology, IEA based on RARB (Hsa)
